Organism: Homo sapiens
Source: Enrichr library Virus-Host PPI P-HIPSTer 2020
Set type: human proteins that interact, or are predicted to interact, with a virus or viral protein
Resource: http://phipster.org/

Genes (12):
- YWHAZ (tyrosine 3-monooxygenase/tryptophan 5-monooxygenase activation protein zeta)
- SRC (SRC proto-oncogene, non-receptor tyrosine kinase)
- SFN (stratifin)
- ARHGEF4 (Rho guanine nucleotide exchange factor 4)
- STAT1 (signal transducer and activator of transcription 1)
- YWHAB (tyrosine 3-monooxygenase/tryptophan 5-monooxygenase activation protein beta)
- YWHAQ (tyrosine 3-monooxygenase/tryptophan 5-monooxygenase activation protein theta)
- GRB2 (growth factor receptor bound protein 2)
- YWHAE (tyrosine 3-monooxygenase/tryptophan 5-monooxygenase activation protein epsilon)
- YWHAH (tyrosine 3-monooxygenase/tryptophan 5-monooxygenase activation protein eta)
- STAT3 (signal transducer and activator of transcription 3)
- YWHAG (tyrosine 3-monooxygenase/tryptophan 5-monooxygenase activation protein gamma)

Gene set: Human rhinovirus A55 2A (P2-A)
